Organism: Homo sapiens
Source: Harmonizome dataset CM4AI U2OS Cell Map Protein Localization Assemblies
Set type: biological term
Association: protein-biological term associations from integrated AP-MS interactions and IF imaging
Measurement: association by data aggregation

Genes (10):
AURKB, CLSTN1, DCTN1, FKBPL, HAUS3, KIF11, KLHL22, KLK6, KNSTRN, SACK1D

Gene set: Mitotic cell cycle progression and regulation 2
